Organism: Mus musculus
Source: miEAA, miRWalk GO mature

microRNAs (5):
- mmu-miR-362-5p
- mmu-miR-297b-5p
- mmu-miR-425-5p
- mmu-miR-297b-3p
- mmu-miR-124-3p

microRNA set: GO2000096 positive regulation of wnt receptor signaling pathway planar cell polarity pathway
